Organism: Homo sapiens
Source: Harmonizome dataset Pathway Commons Protein-Protein Interactions
Set type: interacting protein
Association: protein-protein associations from low-throughput or high-throughput protein-protein interaction data
Measurement: association by data aggregation

Genes (8):
LHX1, LMX1A, CITED2, ISL1, ISL2, IFT172, LDB1, RLIM

Gene set: LHX3
LIM homeobox 3. This gene encodes a member a large protein family which carry the LIM domain, a unique cysteine-rich zinc-binding domain. The encoded protein is a transcription factor that is required for pituitary development and motor neuron specification. Mutations in this gene cause combined pituitary hormone deficiency 3. Alternative splicing results in multiple transcript variants. [provided by RefSeq, Dec 2010] (NCBI Entrez Gene Database, 8022)
Link: http://www.ncbi.nlm.nih.gov/gene/8022
